Gene set: hematopoietic
Species: Homo sapiens
Database: Harmonizome dataset Phosphosite Textmining Biological Term Annotations
Set type: biological term
Association: protein-biological term associations by occurrence of biological term in abstracts of publications describing phosphosite on protein
Measurement: association by text-mining

Genes (150):
- TP53 (tumor protein p53)
- BMI1 (BMI1 proto-oncogene, polycomb ring finger)
- AKT1 (AKT serine/threonine kinase 1)
- ULK1 (unc-51 like autophagy activating kinase 1)
- DBNL (drebrin like)
- PRKAA1 (protein kinase AMP-activated catalytic subunit alpha 1)
- DAB2 (DAB adaptor protein 2)
- MAPK8 (mitogen-activated protein kinase 8)
- ACACA (acetyl-CoA carboxylase alpha)
- PPP1R12A (protein phosphatase 1 regulatory subunit 12A)
- ABL1 (ABL proto-oncogene 1, non-receptor tyrosine kinase)
- RAF1 (Raf-1 proto-oncogene, serine/threonine kinase)
- PTK2B (protein tyrosine kinase 2 beta)
- CSF2RB (colony stimulating factor 2 receptor subunit beta)
- GMFG (glia maturation factor gamma)
- MSN (moesin)
- SRC (SRC proto-oncogene, non-receptor tyrosine kinase)
- DOK1 (docking protein 1)
- MPL (MPL proto-oncogene, thrombopoietin receptor)
- CHEK2 (checkpoint kinase 2)
- EVL (Enah/Vasp-like)
- RPS6 (ribosomal protein S6)
- RPS6KA3 (ribosomal protein S6 kinase A3)
- IRF4 (interferon regulatory factor 4)
- ATM (ATM serine/threonine kinase)
- MYB (MYB proto-oncogene, transcription factor)
- BMX (BMX non-receptor tyrosine kinase)
- WAS (WASP actin nucleation promoting factor)
- ABI1 (abl interactor 1)
- MUC1 (mucin 1, cell surface associated)
- H3C1 (H3 clustered histone 1)
- LAT (linker for activation of T cells)
- FOXO1 (forkhead box O1)
- GNA15 (G protein subunit alpha 15)
- RB1 (RB transcriptional corepressor 1)
- JUN (Jun proto-oncogene, AP-1 transcription factor subunit)
- EGFR (epidermal growth factor receptor)
- STAT3 (signal transducer and activator of transcription 3)
- NFKB1 (nuclear factor kappa B subunit 1)
- STAT1 (signal transducer and activator of transcription 1)
- PIK3R1 (phosphoinositide-3-kinase regulatory subunit 1)
- SH2B3 (SH2B adaptor protein 3)
- THOC5 (THO complex subunit 5)
- TEC (tec protein tyrosine kinase)
- FGFR1 (fibroblast growth factor receptor 1)
- STAT5A (signal transducer and activator of transcription 5A)
- VAV2 (vav guanine nucleotide exchange factor 2)
- KIT (KIT proto-oncogene, receptor tyrosine kinase)
- RELA (RELA proto-oncogene, NF-kB subunit)
- EPOR (erythropoietin receptor)
- EZR (ezrin)
- NME3 (NME/NM23 nucleoside diphosphate kinase 3)
- RDX (radixin)
- RPA2 (replication protein A2)
- HCLS1 (hematopoietic cell-specific Lyn substrate 1)
- MAP2K2 (mitogen-activated protein kinase kinase 2)
- STAT2 (signal transducer and activator of transcription 2)
- BBC3 (BCL2 binding component 3)
- JAK1 (Janus kinase 1)
- MAPK1 (mitogen-activated protein kinase 1)
- IKZF1 (IKAROS family zinc finger 1)
- SHC1 (SHC adaptor protein 1)
- RPS6KB1 (ribosomal protein S6 kinase B1)
- BCR (BCR activator of RhoGEF and GTPase)
- CRKL (CRK like proto-oncogene, adaptor protein)
- PTPN6 (protein tyrosine phosphatase non-receptor type 6)
- CHUK (component of inhibitor of nuclear factor kappa B kinase complex)
- RUNX1 (RUNX family transcription factor 1)
- LAIR1 (leukocyte associated immunoglobulin like receptor 1)
- GSK3B (glycogen synthase kinase 3 beta)
- HOXA9 (homeobox A9)
- MAPK14 (mitogen-activated protein kinase 14)
- ACLY (ATP citrate lyase)
- MYC (MYC proto-oncogene, bHLH transcription factor)
- SMAD3 (SMAD family member 3)
- MPIG6B (megakaryocyte and platelet inhibitory receptor G6b)
- PXN (paxillin)
- MAPK3 (mitogen-activated protein kinase 3)
- CHEK1 (checkpoint kinase 1)
- STAP2 (signal transducing adaptor family member 2)
- ADAM15 (ADAM metallopeptidase domain 15)
- DOK2 (docking protein 2)
- LCK (LCK proto-oncogene, Src family tyrosine kinase)
- ITK (IL2 inducible T cell kinase)
- PTPRE (protein tyrosine phosphatase receptor type E)
- PDGFRB (platelet derived growth factor receptor beta)
- BAD (BCL2 associated agonist of cell death)
- CCND2 (cyclin D2)
- MAP2K1 (mitogen-activated protein kinase kinase 1)
- RAPGEF1 (Rap guanine nucleotide exchange factor 1)
- JAK2 (Janus kinase 2)
- BCL2 (BCL2 apoptosis regulator)
- ZFP36 (ZFP36 zinc finger CCCH-type)
- PTPN7 (protein tyrosine phosphatase non-receptor type 7)
- ADD1 (adducin 1)
- CORO1A (coronin 1A)
- PRKCQ (protein kinase C theta)
- LCP2 (lymphocyte cytosolic protein 2)
- ELMO1 (engulfment and cell motility 1)
- CD34 (CD34 molecule)
- CREB1 (cAMP responsive element binding protein 1)
- FUS (FUS DNA/RNA binding protein)
- PIM1 (Pim-1 proto-oncogene, serine/threonine kinase)
- DYRK3 (dual specificity tyrosine phosphorylation regulated kinase 3)
- SYK (spleen associated tyrosine kinase)
- CXCR4 (C-X-C motif chemokine receptor 4)
- CEBPA (CCAAT enhancer binding protein alpha)
- ESR1 (estrogen receptor 1)
- SKAP2 (src kinase associated phosphoprotein 2)
- CARD11 (caspase recruitment domain family member 11)
- FES (FES proto-oncogene, tyrosine kinase)
- PDE3B (phosphodiesterase 3B)
- NFKBIA (NFKB inhibitor alpha)
- MAP4K1 (mitogen-activated protein kinase kinase kinase kinase 1)
- PDHA1 (pyruvate dehydrogenase E1 subunit alpha 1)
- PTPRJ (protein tyrosine phosphatase receptor type J)
- TAL1 (TAL bHLH transcription factor 1, erythroid differentiation factor)
- INPP5D (inositol polyphosphate-5-phosphatase D)
- GATA1 (GATA binding protein 1)
- PLCG1 (phospholipase C gamma 1)
- BTK (Bruton tyrosine kinase)
- RPS6KA1 (ribosomal protein S6 kinase A1)
- BLNK (B cell linker)
- EIF4EBP1 (eukaryotic translation initiation factor 4E binding protein 1)
- PMAIP1 (phorbol-12-myristate-13-acetate-induced protein 1)
- CDK1 (cyclin dependent kinase 1)
- ZAP70 (zeta chain of T cell receptor associated protein kinase 70)
- BCL2L11 (BCL2 like 11)
- IKBKB (inhibitor of nuclear factor kappa B kinase subunit beta)
- VAV1 (vav guanine nucleotide exchange factor 1)
- ETS1 (ETS proto-oncogene 1, transcription factor)
- IRS1 (insulin receptor substrate 1)
- SAMSN1 (SAM domain, SH3 domain and nuclear localization signals 1)
- CDK2 (cyclin dependent kinase 2)
- ITGB3 (integrin subunit beta 3)
- FOXO3 (forkhead box O3)
- SPI1 (Spi-1 proto-oncogene)
- TEK (TEK receptor tyrosine kinase)
- LIME1 (Lck interacting transmembrane adaptor 1)
- PECAM1 (platelet and endothelial cell adhesion molecule 1)
- HRAS (HRas proto-oncogene, GTPase)
- YBX1 (Y-box binding protein 1)
- LYN (LYN proto-oncogene, Src family tyrosine kinase)
- SLC4A1 (solute carrier family 4 member 1 (Diego blood group))
- ELF4 (E74 like ETS transcription factor 4)
- H2AX (H2A.X variant histone)
- CSF1R (colony stimulating factor 1 receptor)
- HOXB7 (homeobox B7)
- STAT5B (signal transducer and activator of transcription 5B)
- FLT3 (fms related receptor tyrosine kinase 3)
